Organism: Homo sapiens
Source: Harmonizome dataset HMDB Metabolites of Enzymes
Set type: metabolite
Association: protein-metabolite associations by manual literature curation
Measurement: association by literature curation

Genes (34):
APOA1 APOA4 APOA5 APOB APOC3 APOE CD36 CEL CES1 CETP CPT1A CPT1B CPT2 DGAT1 DGAT2 LIPA LIPC LIPE LIPF LIPG LPL MGLL MOGAT1 MOGAT2 MOGAT3
MTTP P4HB PLB1 PNLIP PNLIPRP1 PNLIPRP2 PNPLA3 PNPLA4 SLC27A1

Gene list: TG(20:0/o-18:0/18:3(9Z,12Z,15Z))
Link: http://www.hmdb.ca/metabolites/HMDB46250
